microRNA set: DEF8
Species: Homo sapiens
Database: miEAA, miRTarBase mature

microRNAs (5):
hsa-miR-1303 hsa-miR-19a-3p hsa-miR-19b-3p hsa-miR-324-5p hsa-miR-331-3p
